# FOXB2 (forkhead box B2)

Organism: Homo sapiens
Source: ChEA3 tissue library, heart
Content: genes co-expressed with the factor in samples of this tissue

Co-expressed genes (300):
FEZF2, AC005682.6, RP11-420B22.2, CTAGE6, CTC-327F10.1, TOPORSLP, PAMR1, ANXA10, RP11-384A12.1, TMPRSS11CP, AK5, RP11-439M15.1, BACH1, CCL20, RP11-582E3.4, HTR1F, PAPPA, RP11-301G23.1, RP3-341D10.1, CFAP299, RP11-12A20.13, AKR1E2, TRPC4, PLIN2, UBE2CP3,
SNTB1, STC1, CDKL4, RPS20P15, RP11-603K19.1, IFNE, SLC4A7, GREM1, KCND2, RP11-613M10.8, AC006195.2, THBS2, PRKG2, C2CD2, ARRDC3, SOCS5, CXCL8, RFX8, HPS3, AC018712.2, RP13-39P12.2, XXBAC-BPG246D15.9, CTD-2547E10.3, CHCHD4P5, AC006509.7,
HERC2P11, HTR7, TMPRSS11GP, AC004945.1, RPS5P2, DNAH10, PHB1P21, SLC7A5P1, CCDC110, MOXD1, AMFR, RP11-541M12.3, IL33, RP11-331F4.4, CTC-340A15.1, RP11-1070B7.3, FBN1, ANKRD30BL, NRIP3, RP11-430C7.2, RP11-467J12.2, LONRF2P1, ZNF8-ERVK3-1, RP11-474D14.2, ADAMTS6,
ITGB8, ADM, ENPP7P6, CCND1, AC007279.2, LAMC1, WDR36, ATP13A3, SLC1A1, GPR150, HERC2P7, CTRB2, HILPDA, LOXL3, RP11-613M10.9, AL513412.1, PLAT, RP11-532F6.2, RP11-809N8.6, ANKRD30B, ATP6V0E1P1, RP1-229K20.5, FER1L4, LOXL4, ENDOD1,
RAB8B, U51561.1, QRFP, IL12B, RP11-574F21.3, RPL7P30, MSH4, AC011330.5, NDUFAF4P1, RELL1, TMTC3, SEC23A, DSEL, SLC2A13, ATP6V1A, RP11-307I2.1, GBE1, RP11-390P2.2, RP11-299J3.6, ERLN, AP004290.1, ITGA8, PPP1R1AP1, BMAL2, SLC35F5,
NDUFB4P1, IGFBP6, NT5E, INSYN2B, FOXL1, DCBLD2, NALCN, UGCG, TFPI, ALCAM, RP11-71C5.2, ZNF444P1, GALNT5, AC010878.3, TMX2P1, HGF, SLC5A3, EDEM3, RP11-17E4.1, HTR2B, RPL12P10, SRGN, CRHBP, RP11-81B10.2, PMS2P6,
AC124312.1, RP11-402L5.2, CA12, SNX25, TMED7, CH17-39B16.2, RP11-259G18.2, CPED1, CACNA2D1, PLPPR4, RP11-1G11.2, SLC22A13, WDFY1, SEZ6, STAMBPL1, SMIM3, FRRS1, PLA2G4A, PLOD2, COL5A2, ASCC3, MMP7, OR4F21, SAMD11P1, KRT18P37,
DOCK10, FAM106DP, ATP8B2, NEFM, PRR25, BCLAF1P1, FLNA, SPAG4, DYNC2H1, STUM, MYO1B, RND3, FAM204CP, C10orf53, CARNMT1, AC003989.4, RP5-849H19.2, VGLL3, SP8, PTP4A1P3, ATL3, H2AC20, TMPRSS11D, RASA2, H2AC19,
SHC3, MTCL3, RP11-479I16.2, RPL17P49, MRPS18AP1, P4HA1, ZFHX3, SLC7A5P2, PTGES, CEACAM16, PDE7B, POMK, RPS14P4, TMPRSS11A, H2AC15, GOLGA3, RFLNA, RPS3AP2, RCAN1, RP11-395C17.1, SLC4A10, FAM171B, SOST, BANF1P1, SLC16A8,
ENPP7P12, PANX1, ANTXR2, LRP11, RAPGEF5, SLC16A4, RP11-467J12.3, PRUNE2, SURF4, UBA6, RP11-74D7.1, RRM2B, RP11-780M14.1, RP11-511B7.1, AKR1C6P, NOCT, CYP51A1, POU3F2, ZNF560, SNX29P1, ADAMTS18, TMED2, POTEH, CTD-2302E22.5, RPL3P6,
H4C2, SLC9A7, RP11-293K19.1, ISM2, FAM217A, ENPP1, TMEM200A, AL137164.1, NUP210L, ATP6V1G1P6, RP11-406H23.5, GALNT12, THBS1, RPL31P58, RIMS1, MROH9, CTB-159G17.4, ALDH18A1, SPRED1, RP11-723O4.6, GJD3, POU5F1P5, AHRR, AC127070.1, CCR7,
EIF1AD, SKOR2, TWSG1, RP11-345I18.1, SCG2, AC091180.1, STK17B, RPS3AP24, SLC15A4, RP11-198M15.1, LOXL2, TRIO, NOVA2, PI4K2B, HCG4, MDM2, FAM162B, SNX18, CIMAP1A, DIPK2A, TMX1, SLC30A7, CEACAMP8, HOXC12, CST2
